microRNA set: Peyer's patch development
Species: Homo sapiens
Database: miEAA, miRPathDB GO Biological process mature

microRNAs (1):
- hsa-miR-223-3p
